Disease: achromatopsia 7
Species: Drosophila melanogaster
Database: Alliance of Genome Resources disease annotations
Description: An achromatopsia that has material basis in homozygous or compound heterozygous mutation in the ATF6 gene on chromosome 1q23.
Identifier: DOID:0110009
Synonyms: ACHM7; ATF6-related condition; ATF6-RELATED DISORDERS
Parent terms: is a autosomal recessive disease; is a achromatopsia
Evidence codes: IEA electronic annotation

Associated genes (1):
- Atf6 (Atf6): implicated via orthology, IEA based on ATF6 (Hsa), Atf6 (Mmu)
